type I transforming growth factor beta receptor binding
Gallus gallus, Gene Ontology annotations

Binding to a type I transforming growth factor beta receptor.

Identifier: GO:0034713
Synonyms: TGF-beta type I binding; transforming growth factor beta receptor type I binding; type I TGF-beta binding
Parent terms: is a transforming growth factor beta receptor binding
Aspect: molecular function
Evidence codes: IBA biological aspect of ancestor; IDA direct assay; IEA electronic annotation; ISA sequence alignment; ISS sequence or structural similarity

Genes annotated directly (5):
- FERMT2 (fermitin family member 2): enables, IEA
- SMAD6 (SMAD family member 6): enables, IEA
- TGFB3 (transforming growth factor beta 3): enables, IEA; ISS
- TGFBR2 (transforming growth factor beta receptor 2): contributes to, IDA PMID:10885742 | enables, ISA PMID:8167376
- TGFBR2L (transforming growth factor beta receptor 2 like): enables, IBA
